Organism: Rattus norvegicus
Source: miEAA, GO Annotations indirect mature

microRNAs (7):
rno-miR-125a-5p rno-miR-128-3p rno-miR-132-3p rno-miR-146a-5p rno-miR-290 rno-miR-338-3p rno-miR-664-3p

microRNA set: positive regulation of synaptic plasticity (GO:0031915)
